secondary somatosensory cortex
Mus musculus, Alliance of Genome Resources curated wild-type expression

Identifier: EMAPA:35756
Parent terms: part of somatosensory cortex
Aspect: anatomical structure

Genes expressed here (7):
- Bcl11b (B cell leukemia/lymphoma 11B): (TS27, immunohistochemistry) PMID:29379878
- Bhlhe22 (basic helix-loop-helix family, member e22): (TS28, immunohistochemistry) PMID:29379878
- Bst1 (bone marrow stromal cell antigen 1): (TS28, immunohistochemistry) PMID:28340569
- Cav1 (caveolin 1, caveolae protein): (TS27, immunohistochemistry) PMID:29379878; (TS28, immunohistochemistry) PMID:29379878
- Epha5 (Eph receptor A5): (TS28, knock-in reporter) PMID:19326470; (TS27, knock-in reporter) PMID:19326470
- Lrrk2 (leucine-rich repeat kinase 2): (TS28, RNA in situ) PMID:20403420
- Satb2 (special AT-rich sequence binding protein 2): (TS28, immunohistochemistry) PMID:29379878
